Gene set: PMC3102668-pone.0019774.s021.xls-LR10 Vs LR9-up Regulation-Pig Gene Symbol
Species: Homo sapiens
Database: Enrichr library Rummagene signatures
Study: PMC3102668
Set type: gene sets mined from supplementary tables of open-access papers
Resource: https://rummagene.com/

Labelled up (34):
MYH7, EPHX1, HSP90B2P, ARPC1B, CAV2, CAT, GSTO1, RPSA2, NME2, ACADS, ADIPOR2, ACSL4, HSP90AB1, RYR1, RPSA, COX7C, HSP90B1, MEF2C, ACADM, FABP3, CKM, NME1-NME2, PPP2CA, NME2P1, HSP90AB3P,
CTSB, ECH1, PGAM2, ACADL, GPI, GPAT4, GLUL, TYROBP, MYL11
